cardiac chamber formation (GO:0003207)
Mus musculus, miEAA, GO Annotations indirect mature

microRNAs (26):
mmu-miR-466i-3p mmu-miR-677-5p mmu-miR-3074-2-3p mmu-miR-335-3p mmu-miR-34a-3p mmu-miR-709 mmu-miR-139-5p mmu-miR-706 mmu-miR-329-3p mmu-miR-34c-5p mmu-miR-1199-5p mmu-miR-146a-3p mmu-miR-3089-5p mmu-miR-298-5p mmu-miR-34a-5p mmu-miR-431-5p mmu-miR-146b-5p mmu-miR-669e-5p mmu-miR-380-3p mmu-miR-146a-5p mmu-miR-466f-3p mmu-miR-324-3p mmu-miR-362-3p mmu-miR-1195 mmu-miR-1933-3p
mmu-miR-5135
